Gene set: Hepatitis C virus subtype 1a NS2 protein
Species: Homo sapiens
Database: Enrichr library Virus-Host PPI P-HIPSTer 2020
Set type: human proteins that interact, or are predicted to interact, with a virus or viral protein
Resource: http://phipster.org/

Genes (13):
- STAT1 (signal transducer and activator of transcription 1)
- EZR (ezrin)
- BAG3 (BAG cochaperone 3)
- GRB2 (growth factor receptor bound protein 2)
- ACVR2B (activin A receptor type 2B)
- ELAVL1 (ELAV like RNA binding protein 1)
- EP300 (EP300 lysine acetyltransferase)
- FN1 (fibronectin 1)
- SRC (SRC proto-oncogene, non-receptor tyrosine kinase)
- HSPA4 (heat shock protein family A (Hsp70) member 4)
- VCAM1 (vascular cell adhesion molecule 1)
- STAT3 (signal transducer and activator of transcription 3)
- ARHGEF4 (Rho guanine nucleotide exchange factor 4)
